Organism: Homo sapiens
Source: Enrichr library DepMap CRISPR GeneDependency CellLines 2023
Set type: genes whose CRISPR knockout reduces the fitness of a cancer cell line
Resource: https://depmap.org/

Genes (609):
VPS16, TKT, USF2, FADD, NUDT17, CDC25A, PRPF39, TRNP1, HARS2, MRE11, LEMD2, RAB11A, CNIH4, INO80E, ZDHHC24, PABIR1, UFM1, ESRRA, INTS15, RABIF, INTS6L, SNAP29, ATP5MC1, OAS3, SCYL1,
NDUFAF3, NAA38, PDCD6IP, APEX2, STIP1, TMEM201, SLC25A28, NFRKB, LENG8, AP3S1, CST6, EXT2, WASHC5, SMARCA4, NDE1, UBE2A, SLC38A2, DOLK, RILP, PRKRIP1, VPS4B, CSTF2, MARCHF4, MIB1, GET1,
NOL3, ETAA1, GET4, MZT2A, LAGE3, CTDNEP1, TUBG2, MRPL23, CIP2A, RNF168, PRCC, MRPS25, PARL, CTAGE9, RAB10, PALB2, MSL1, TRIM46, PTBP1, RBM34, RNF139, TOR4A, WRAP53, ARID4A, C5orf15,
PARS2, MPG, POLQ, MNT, IGF2BP2, GGA3, NIPBL, TUFM, PTK2, ELOF1, XRCC2, MARCHF5, OGA, UBE2Z, H1-1, SELENOI, VEZF1, TEDC2, TRNAU1AP, MMACHC, KIAA1143, MARCHF9, UBA5, RMND5A, BARD1,
FBXW7, MBNL1, PRDM10, RGP1, WASF2, NFE2L3, TAF4, CANT1, H2AC25, CEPT1, PPA2, BCDIN3D, MRM1, C16orf86, DEPDC1, BPNT1, KATNB1, PTDSS1, EP300, RNH1, HDAC8, POT1, POLG2, MGAT1, OR8A1,
JOSD1, MAP1LC3B, NBN, KAT7, POLE3, RBM12, RFK, KNTC1, CIZ1, UBR5, UAP1, MRPL9, ZC3HC1, FAM229A, GPATCH1, MACROH2A1, CUL2, FOXA1, CHTF8, HEATR3, GIGYF2, HUS1, CATSPER1, MRPL44, SLC25A5,
EMC1, RSAD1, FANCL, KCNJ9, PEF1, C3orf38, JMJD6, GPR179, ATP2B1, FAF2, LSM12, TSEN34, ZNF217, PI4KB, MTR, PC, GATAD2A, XRCC1, IGF1R, SLC3A2, ARHGAP27, YPEL1, EIF4E2, EME1, ATP6V0A1,
ATP5PF, STAMBP, SEMA4B, MRPS31, UBE2H, ACD, SWSAP1, TFPT, BAP1, IPPK, SS18, EXO1, CHCHD3, H2AC7, MRPS26, WBP4, MBTD1, TMED5, FGFBP3, TNS3, QRICH1, TNPO1, TAF5L, TK1, HSPA14,
ZNF687, POLG, TSC22D2, COMMD3, ANKRD11, RSPH9, HSD17B12, LST1, TEAD3, NACA2, SHLD2, ATXN10, TIPRL, DPY30, KDM8, TBL1XR1, FANCE, IRS2, FAAP20, KLF10, SDF2L1, FLOT1, MRPL46, PPM1G, SCNM1,
EIF3L, RXRA, FLCN, YTHDF2, MIMS1, CAB39, BRK1, CKS2, CHTF18, TXNRD1, H3-4, DESI1, KLF16, TOR1AIP2, BET1, COIL, MED25, ZRANB2, ZFC3H1, RAD54L2, SLX4, MCMBP, XYLT2, ADNP, RMI2,
PTTG1, TADA2A, WDR76, PIGS, B4GALT3, SSX5, RAB6A, MAP3K11, MRPL16, MPHOSPH8, ESRP1, FRAT2, DROSHA, PSMC3IP, ENO1, KCTD10, SETDB1, EMC4, MRPL19, LARP1, SETD2, SIGLEC11, MRPS30, USE1, RIF1,
CCDC22, CXXC1, HAP1, ERCC4, MRPL51, H2AC8, FLOT2, TADA1, ARF1, NASP, ICE2, COG5, AASDHPPT, PRUNE1, TCF7, KRTAP10-9, CARM1, BAZ1B, FANCF, DDN, CENPP, GGCX, RRP36, MRPS9, BRD1,
LGALS3BP, H2BC3, CIRSR, PAGR1, HEMK2, IFNLR1, ZNF367, LAMTOR4, GLRX3, TMEM41B, NAA30, CEP85, BTAF1, CFAP410, RARS2, ATP23, BRCA2, MRPL28, ATP1B3, RANBP1, LTB4R2, H3C3, FOXC1, LTAP1, FAM168A,
ZNF593, INTS10, BNIP3, VTI1B, BIRC6, GPATCH8, NAF1, ADSS2, PCNT, CASC3, LEMD3, NSMCE4A, ARHGEF7, HTR7, IRF2BP2, CRYGD, CEP97, MYBL2, PTAR1, NPB, FANCC, EEF1AKMT4, SCG5, RABL2A, MRPS35,
NISCH, H3C4, SAFB, CSDE1, GMNN, ILK, COG6, SLF1, MRPS18B, MRPS28, PTCD1, ASPM, MRPS6, RHOF, PDCD5, TEKT2, RELA, CYFIP1, HCFC1R1, BIRC2, SLIRP, MRPL54, RCOR1, ADAT3, HNRNPA0,
RBM33, INS, IQGAP1, CEP43, POLR2M, PPP6R3, TRAF2, CITED4, GGNBP2, MEAF6, LLPH, MRPS7, TEN1, GLMN, SSBP1, AK2, PCYT2, RPS6KA4, COG7, TOX4, KIFBP, KMT2D, RB1CC1, ATM, DSCC1,
NCKAP1, UCHL5, PPIH, KIF14, HNRNPA1, TOR2A, TAPT1, EIF5B, ABRAXAS1, RANBP9, CIAO2A, GEN1, EFR3A, FBXO11, RBM15, WDR48, KRTAP4-3, AURKAIP1, ZNG1A, SVBP, KLF5, TMEM167A, KLF7, EIF5AL1, MRPL17,
NUP35, GOLGA7, FAAP24, ZNF638, STX4, CEP55, FAM50A, AIFM1, NDUFA5, BRCA1, ENSA, GADD45GIP1, TSLIG3B, TSFM, CYP27B1, CCDC12, IER3IP1, VMA21, RNF31, UBA6, PSMD9, AP1G1, ZNF486, RANBP3, TLCD1,
ASCC3, VPS54, LARP4, FIS1, LENG1, KRTAP9-6, METTL15, MT1G, VPS4A, CTXN1, RAB3GAP2, HNRNPUL2, EPC2, NSMCE2, TAF1D, DHX40, NCOA4, EPOP, HEXIM1, MRPS27, YIPF5, SLMAP, DNLZ, RRAGA, PLAC9,
FAAP100, RPUSD4, SOX2, SREBF1, PROCA1, MYO18A, XRCC4, SUPT3H, KDM5C, MINDY2, HOXA11, NSMCE1, METTL1, CXCL2, H3-3B, FOXK1, CPT2, PAXIP1, DPH6, NAV1, FPGS, WDR4, UBE2K, SNRPA, SLC25A26,
ZNF622, C18ORF21, SNRNP48, EPCAM, RDM1, PCBD2, MED19, STAC3, PPP6C, FANCM, SMIM7, C12orf56, OR4K1, SLC35B2, ZC3H13, APC, NCOA6, KRTCAP2, PPARG, RICTOR, CNOT11, ABCD4, FANCA, VPS45, LRWD1,
TAF6L, UBE2O, WDR26, OR4N2, SNAI2, FGFR3, UXS1, UNC45A, H2BC26, SCAND1, FRG1, CCDC137, CTC1, DPM3, CHAC1, TOMM70, SMIM3, SLC33A1, GRHL2, MAP3K7, LCN6, NPEPPS, KLHL11, MRPL40, KPNA6,
UPF3A, MIOS, PUM1, STN1, CNOT9, P4HTM, XTBD1, MBTPS2, RAD54L, EXT1, B3GAT3, CIT, TAFAZZIN, HSD17B10, BRD2, TCERG1, SLC1A5, NR2C2AP, CHMP1A, METTL23, DHX29, MED10, SFR1, PKN2, STT3A,
EEF1AKMT3, MT1X, PIK3CA, SOWAHC, EFNA3, COASY, CENPX, CAPRIN1, VPS53, ERCC6L, ITGA3, TBX3, MRPL48, STAG1, MT2A, CCDC43, NUDCD2, BBLN, MUS81, KPNA4, IQGAP3, PRMT7, CACNB3, SLC39A10, CLK2,
PSMG1, FZR1, SLC2A1, DRAP1, DPH1, WAC, PCM1, MUC20, MRPL12

Gene set: UM-UC-14
